Organism: Homo sapiens
Source: Enrichr library PFOCR Pathways 2023
Set type: genes read from a pathway figure of a published paper
Resource: https://pfocr.wikipathways.org/

Genes (14):
- TRPV1 (transient receptor potential cation channel subfamily V member 1)
- ATM (ATM serine/threonine kinase)
- MAK (male germ cell associated kinase)
- FAS (Fas cell surface death receptor)
- XBP1 (X-box binding protein 1)
- UNK (unk zinc finger)
- RAC1 (Rac family small GTPase 1)
- PDK1 (pyruvate dehydrogenase kinase 1)
- ATF4 (activating transcription factor 4)
- EGFR (epidermal growth factor receptor)
- NGF (nerve growth factor)
- ATF6 (activating transcription factor 6)
- BID (BH3 interacting domain death agonist)
- BAX (BCL2 associated X, apoptosis regulator)

Set: PMC7312732 F6
Study: PMC7312732
